GO term: adenylate cyclase-inhibiting dopamine receptor signaling pathway
Species: Homo sapiens
Database: Gene Ontology annotations
Description: An adenylate cyclase-inhibiting G protein-coupled receptor signaling pathway initiated by dopamine binding to its receptor, and ending with the regulation of a downstream cellular process.
Identifier: GO:0007195
Synonyms: dopamine receptor, adenylate cyclase inhibiting pathway; dopamine receptor, adenylyl cyclase inhibiting pathway; inhibition of adenylate cyclase activity by dopamine receptor signalling pathway
Parent terms: is a adenylate cyclase-inhibiting G protein-coupled receptor signaling pathway; is a G protein-coupled dopamine receptor signaling pathway
Aspect: biological process
Evidence codes: IBA biological aspect of ancestor; IDA direct assay; IEA electronic annotation; IMP mutant phenotype

Genes annotated directly (6):
- DRD2 (dopamine receptor D2): involved in, IDA PMID:1331329; IDA PMID:2531656; IDA PMID:26554819; IDA PMID:32103023; 7 more
- DRD3 (dopamine receptor D3): involved in, IDA PMID:18424554; IDA PMID:33548201; IDA PMID:37221270; IDA PMID:39237617; 4 more
- DRD4 (dopamine receptor D4): involved in, IMP PMID:27659709; IDA PMID:37221270; IDA PMID:7512953; IDA PMID:9003072; 2 more
- FLNA (filamin A): involved in, IMP PMID:10692483
- GNAI1 (G protein subunit alpha i1): involved in, IDA PMID:33548201; IDA PMID:33571431; IDA PMID:37221270
- GNAO1 (G protein subunit alpha o1): involved in, IDA PMID:39103320
